CYB561D1 (Homo sapiens): relations recorded in curated interaction databases

CYB561D1 interacts with AQP6 (IntAct/BioGRID) [PMID 32296183]; CFTR (IntAct) [PMID 35156780]; GAD2 (IntAct/BioGRID) [PMID 32296183]; TMED8 (IntAct/BioGRID) [PMID 32296183]; YTHDC1 (BioGRID) [PMID 34048709].